Organism: Mus musculus
Source: Rat Genome Database disease ontology annotations
Evidence codes: IAGP association of genotype and phenotype; ISO sequence orthology

Genes annotated directly (2):
- Hspa5 (heat shock protein family A (Hsp70) member 5): ISO PMID:21209083
- Dbh (dopamine beta hydroxylase): IAGP from MouseDO; ISO from CTD; ISO from OMIM; 1 more

Disease: dopamine beta-hydroxylase deficiency
An inherited metabolic disorder characterized by decreased beta-hydroxylation of dopamine in nerves resulting in impaired autonomic noradrenergic neurotransmission and clinical features including severely decreased norepinephrine levels, orthostatic hypotension, ptosis, nasal stuffiness, and delayed eye opening that has material basis in autosomal recessive inheritance of homozygous or compound heterozygous mutation in the dopamine beta-hydroxylase gene (DBH) on chromosome 9q34.
Identifier: DOID:0090145
Synonyms: congenital dopamine beta hydroxylase deficiency; dopamine b-hydroxylase; noradrenaline deficiency; norepinephrine deficiency; orthostatic hypotension 1; ORTHYP1
Parent terms: is a inherited metabolic disorder; is a Orthostatic Hypotension
